Transcription factor: CDKN1B (cyclin dependent kinase inhibitor 1B) (part 4 of 4)
Species: Homo sapiens
Database: TFLink, small- and large-scale evidence

Targets, continued:
CHEK1, SYCE2, ZNF697, PEX5, ADO, PNMA1, RHOT1, PDK1, STX3, PLEKHG5, SRGAP1, ABL1, SLC35E2B, BOD1L1, ERN1, GAPDHS, FBXL13, TTF1, NYAP1, IFT54, PUS10, RNF135, UBE2D2, CISD2, LIN54,
TMSB4X, DPP7, MOSMO, TM9SF2, EGF, PPIC, RBM38, POLR2J2, ARHGAP19, CDKN1C, EXOSC3, SUB1, FCF1, MTERF3, CRLF2, MED13, FLRT3, SLC9A5, MRPL50, NCOR2, TBC1D1, SDF4, THBS3, TAPBP, PTGFR,
FAM133A, SSR2, NHLRC3, COTL1, RASGRF1, TERF2IP, PDP1, NXPH3, PLXNC1, RRP7A, FPGT, MYL11, PNMT, FAM199X, EFNA1, GLIPR2, GTPBP2, TEX15, RNF130, ARL16, CFDP1, LEMD2, TLN2, FAM174A, RBM23,
IBA57, KRTAP12-2, ZNF547, PIM3, HSPA1B, TRIAP1, XDH, ADAM19, AKR7A2, PRPF19, CPEB4, CSNK2B, URGCP-MRPS24, CC2D1A, ATP6V1G2-DDX39B, CALM3, SSTR3, EIF2S1, ABCA5, CCDC28B, RPE, MATN1, CDKN3, SLC6A9, NLRX1,
BCAR1, STAC, KGD4, SNX25, BCORL1, MGA, EIF4G1, TRIB2, LRPPRC, ING4, OBI1, GRAMD1B, OGT, UGCG, KCNS1, ZNF724, CLN5, E2F3, ITGB5, PNMA8C, EPHB4, CRCP, MXD3, C11orf96, CBX6,
ANTKMT, ECSIT, NCBP2, PDRG1, E2F6, PSMD11, ARHGAP28, CWF19L2, CYRIA, ZCWPW2, CXCL2, TRAPPC10, HIKESHI, ST14, ZDHHC5, PRKCE, MPZL1, PDCD11, ING2, EXT2, EFHB, CLNS1A, GPRC5B, MLYCD, MDS2,
H1-6, SGCB, ANKRD50, CAMSAP2, AGAP1, TNFRSF10B, NUP210L, AKR1D1, PDZD7, RPL37A, HESX1, PCYT1A, QTRT2, CDC20, DDI2, CDH24, ZNF653, RPL41, GRB7, TADA3, COLGALT1, CDK2AP2, FAM47E, MAP4K2, ASL,
TRMT13, E2F1, POLN, GINM1, ZHX1, GRHL1, RNF113A, INTS8, CIMIP2B, GTF2H3, PRKACA, ADCK5, TFRC, CES3, ZNF322, PHLDB1, TNFSF13, GIT2, GPI, QSOX1, LMO3, CWC15, CDHR2, AHCY, LGALS8,
ABCA2, LMNTD1, TXLNA, PTOV1, PKP3, FBXO36, TBL2, NARS2, ZRSR2, MAN1B1, RHOBTB3, TAS1R1, OGFOD3, PNPLA8, TUBD1, ALK, PTPN18, CDK14, SLC52A3, TNFRSF10A, NUP160, CNTD1, METTL3, MMP16, PNMA2,
FBXO4, PI4K2A, LSR, MON2, PELO, ULBP1, EMC8, ST20, ANKHD1, ZNF33B, XPO1, GNAS, TWF2, TFG, TAF1A, ENPP2, ASPG, SNRK, HHATL, PLA2G4D, ATP6V1E2, STARD7, ALDH1B1, OVOL1, NEURL3,
DPY19L4, SEC31B, RASSF6, LENEP, CTBS, PRKD3, LPAR2, SNX2, SRP9, SRPK2, TRIML2, ZNF169, GLI4, OPN3, PAQR3, VPS26C, ANXA7, AIMP2, FIZ1, PIGG, DTNBP1, MTMR2, RXRB, FAM217B, PDHB,
PCYOX1L, LCMT1, ADGRG1, MOB1A, KMT2C, VPS37B, COL16A1, CNGA1, ORM1, ZNF780B, RSAD1, VAMP5, CTDP1, DNAJC7, ZNF34, ALS2, TARS1, RTL10, RNF169, CAST, GP6, TRAPPC4, HMGA2, CARS1, ZBED11,
SART1, ELOVL3, EMC6, STMN3, FAM217A, IFI16, PPP3CB, GLUL, CNTROB, TSLIG3B, TRAPPC2, BRF2, BCAS3, ZNF250, TFE3, PARP8, RFX5, MIDEAS, FMO4, TNRC18, YY1, AGFG1, ALG6, PNPO, MINK1,
TRMT11, TMED2, MAEL, COL7A1, KLHDC1, ATP8B2, POLE, MTMR7, SLBP, UTP4, IREB2, UBXN7, IFRD1, TTC31, SWI5, AP1S2, CCDC57, LRRC8A, RHBDL2, MMP24, C2CD2, PAFAH1B2, RIC8B, LRP2, UNC5A,
PTMS, MBLAC1, AHCTF1, SNRPA1, ME1, FAIM, PCGF5, FXR2, DMRT2, NAV1, ZNF736, RPL17, B4GALNT1, SERPINC1, TRMT6, CSRP2, SNAP23, E4F1, FHL1, DACT3, PTPN3, SKA1, KLHDC8B, HK2, PIP4P2,
ASTL, BCL6, SNRPC, CSK, GRSF1, TMT1B, PIERCE1, PMP22, NPC1, LYRM1, MCL1, ID1, ENTREP3, GLUD2, USP11, CYP4A11, RUSC2, TPP1, GPRASP3, NDUFA7, POLR3B, MRE11, DEGS1, CFAP43, XIRP1,
ZNF212, MICAL3, NECAP1, LIPG, ZNF397, LRRC61, FKTN, GUCY1A1, EFHD1, CDKN2D, MRPL21, SPDEF, MAGI2, CTSL, CEP43, STRADB, DRG1, CIC, RAB3D, RPS6KA6, LAMA3, COMMD2, HNRNPR, CFAP298, TBC1D31,
CFAP61, LIMA1, EHD4, NEURL4, DMGDH, YJU2, ARMH4, MFAP2, PMAIP1, ID3, DNAH3, GSTM1, GXYLT2, CDK6, DBF4, DCDC2, MAPKAPK3, KCND2, COA7, LSM14B, TRIM44, FOXA2, CNEP1R1, NALF1, WDR70,
TCEANC, SERPINA1, CDC42BPA, MEGF9, ZBP1, EPC1, MRPL42, BBOF1, CDHR4, SFXN1, PLEKHG2, SERBP1, ETV6, GOLPH3L, DSTYK, MEGF8, ZFR2, ADAMTS10, EPHA7, SP6, NAPA, PAFAH2, KIF26B, ZNF608, COPZ2,
NPAS2, TMEM138, WIPI2, IL20, ZNF346, ZNF429, TRAPPC8, DUSP22, ANKRD17, RBM45, SYTL3, KLRG2, SAMHD1, TEX53, YIPF3, SRMS, PPP4R4, DCAF1, LMF1, IL32, ZNF526, CRAT, ODAD1, ERP29, TSPYL2,
FOXO4, CCR3, CCNB1, MAP3K15, ZFP90, LPIN2, TPT1, STARD3NL, IDNK, HBP1, PIEZO2, SMG7, PACC1, MED31, VWDE, YBEY, ZC3H4, ZNF263, SYP, ADAR, ACCSL, TIPRL, NOM1, UBE2S, WDR5B,
SMIM26, ATPAF1, TRIM59, GNAZ, PIMREG, BEX2, SMARCA5, ENO4, PRPF31, PRPSAP1, TMEM183A, RAB4A, SH2D2A, SPDL1, KLF5, LRRC20, CXCL14, PLK2, PISD, WWOX, PNISR, PDE7A, TGFB2, RPS18, MMRN2,
TPPP3, GUCA2A, GYG1, ISG20, EIF2B3, CYB5D2, NXNL2, APH1B, CHERP, ZBTB37, PIP4K2B, GID4, SERP1, IKBKE, ZNF775, PRRC2B, EXOSC7, KLHDC4, ZNF766, EPHX4, TAOK2, TRIQK, IL20RB, KIRREL3, LOC730098,
THAP9, ARHGAP24, SMTN, TCTN1, CFAP99, SLC10A3, DCBLD2, LMX1B, GNPTAB, NRDE2, BPNT2, CTTNBP2, AGO3, ATP7B, CHD9, SMARCA1, ZNF268, PLXNB3, NHERF2, OR1J1, PYCR3, ITPA, ZNHIT1, C10orf90, SHC3,
CHCHD5, NUCB2, EBI3, HELZ2, NLN, SDCCAG8, PARL, SH3PXD2A, ACBD7, ZNF846, NDUFB9, PRADC1, ATP6V1H, DNAJC4, ARSA, SUMO2, RETREG2, BUD13, KNTC1, IL17RD, LRRC71, UTP23, DHRS11, CYB5D1, FAM193A,
GET3, DNAJC10, RPS6KA4, CATSPERZ, TNFSF9, MRPS31, MC5R, NMNAT2, YWHAZ, TERT, CD81, TMED5, MLH1, NPHP3, LRRCC1, TP53BP1, TAB3, NRBF2, PCED1B, SEC62, MIS12, MTA3, DIP2B, TMEM219, EXO5,
HYOU1, IFT172, RWDD1, TUBGCP2, ALMS1, GOLGA3, HS3ST5, GVQW3, HELZ, PSMC2, FCRL6, HRAS, AFMID, CDYL2, TSTD3P, CNOT2, CNOT1, OSBPL10, TSPAN1, GCAT, TBK1, NRG1, SOWAHB, RUNX2, MIMS2,
SLC35D2, FRRS1, CDC42, NRSN2, COPB2, DRAM2, HLA-F, SMAD5, NFYC, PHYHIP, GADD45B, TMEM131, CCDC144A, EIF2S3, TMEM67, POC1B-GALNT4, GADD45A, ANAPC15, FKBP5, CYP20A1, CERS4, ATP13A3, STRIP1, DDOST, PTPRF,
STRN3, SFI1, DNA2, TRMO, HCFC2, LDLRAD4, RRAGA, PIGQ, SCNN1A, PRELID3A, TRA2A, DNAJC8, TEX19, NAB1, TROAP, THSD4, AHSA2P, FAM120B, KLHL2, TMOD1, PALM, ZNF420, DENND11, ATG4C, ECE1,
TACC2, PIAS4, FIP1L1, S100Z, MYL5, CFAP96, TCEAL3, TFDP1, CIBAR1, HADHB, CDAN1, C11orf71, SYDE1, DGKZ, ZNF641, XAF1, CNOT8, PBX4, KCNJ5, ELP1, NDFIP1, APPBP2, C1orf56, SLC5A10, COQ8B,
FAM25G, SLC5A11, ELMO1, ZNF770, RHPN2, ZBTB5, ABCD2, ZNF569, HSPB9, AREL1, PHB1, TBCD, GAB3, TPGS2, CD59, FAM227A, LMAN2L, CNGA3, STMP1, ATP2A3, SPRY2, HOXC10, IPO8, ZFP82, DDX56,
PNRC2, ZSCAN31, NDUFAF5, MAPK1IP1L, RALB, CDK10, RGS7, TMED7, IKZF2, ZNF226, DHX38, KCTD11, NOC2L, HTR1E, CELF5, SPATA4, TRIM11, ATXN3, MRPS6, PXMP2, MPRIP, THOC6, F7, RAD51B, NSUN5,
ZNF439, CEP70, OTP, SORCS2, GRK6, PTPN4, HMGA1, CD320, TST, PTK7, DNAI1, SMC1A, TIGD5, SCFD1, SGSM1, RAB32, ZNF416, NELL2, LY6E, ABLIM2, TRIM14, SNX31, HLA-DPB1, MRPS26, KLHL18,
UQCC5, SLC46A1, FTO, PDCD4, SARS2, TREM1, GULP1, SUN3, ARPIN-AP3S2, SPAG7, ARID4B, TRAC, PMPCB, BAX, CAPRIN2, ATP6V1D, ENKUR, ZNF670, MAML2, RUVBL2, ENSA, TNFSF14, RIMKLB, CERCAM, IGF2BP2,
PATZ1, HECTD1, EIF4A3, EDAR, RPL21, AS3MT, PDE12, TMEFF2, EPB41L2, RANGAP1, ITFG1, LMBR1, ACTL8, PSTK, SARAF, TRIM41, BOP1, PLPP6, KPNA2, AUNIP, PSORS1C1, PIN1, CDCA7L, PHF13, RPL12,
DNMT3A, DOP1A, SAMD4B, PDIA3, CDC14B, LSM14A, ZNF502, RFK, TRIM26, RBPJ, ERMARD, COX5B, ERRFI1, H2BC13, HMGCL, USP45, MSI1, CFAP54, PADI1, SH3BGRL3, TNPO1, TMEM205, PAK6, POGZ, KCNJ15,
HARBI1, TMEM117, BNIP1, NUDT3, UFD1, MORF4L1, DYNLT2, EIF5A2, SLC4A4, ANTXR2, POLR3H, FANCD2, ABTB1, ARMC12, CFAP410, GNPNAT1, LGR4, TIMM8A, YBX3, R3HDM4, SERPINE1, ESS2, WDR89, GATA2, SLC4A5,
PRRC1, CHMP2B, NTAN1, PIGX, TSPO, SLC1A3, EEF1E1, SIKE1, OS9, SKP1, BAK1, CYP24A1, ARHGEF17, LDLRAD3, ZNF587B, KPNA3, CENPB, MRI1, CENPA, PLAG1, GSTP1, FASTKD3, TMA16, ALOX12, NRXN1,
ACOT9, CFAP92, C19orf53, PPP1R15A, SEL1L, DHTKD1, TPM3, INSIG1, PNPLA3, UTP14A, C11orf86, TRADD, RHEBL1, CCNE1, ANKK1, DCTN2, NUDCD2, REL, HEY2, TP53INP1, IER5, GRK3, TNPO3, STEAP3, CORO1B,
L3HYPDH, ADGRB2, ANKLE2, WDR7, VGF, MCOLN1, CA2, ALKBH7, ATXN10, ERCC3, RTL8C, GPATCH11, ALKBH8, SLC9B1, DZANK1, PBX1, GPLD1, OSTM1, ZBTB45, INF2, TFPT, DHRS12, DNM1L, ADH5, FHOD3,
VAMP3, UBE2H, FGF11, CATSPERE, CFAP74, DDB1, RASSF10, ZBTB48, FXYD2, SPCS1, BRSK1, DYRK3, EXOSC8, DCAF17, EHD2, PIAS2, WDSUB1, MTFR1L, PTPA, ZZZ3, ANKRD27, ZNF85, KLHL27, ENPP1, PCGF1,
COL24A1, SLC12A9, METAP1, SYNE1, BROX, TRIM6, ZC3H6, ZNF487, MIA3, TRPS1, GPR37, ISG15, VPS4A, SLC27A2, SHBG, KANK1, JHY, DDB2, FAM120A, ZNF251, SLC43A2, MARCHF9, SERINC4, ZDHHC6, NCSTN,
POLR2A, TRMT9B, MECR, MPLKIP, OGG1, L3MBTL2, RWDD4, CLPSL2, PCGF6, UQCC2, CHLSN, NPR1, CLCN4, LOXL2, SVBP, POLK, DIPK1A, CLK2, ZNF19, RNF152, JMJD8, COA8, SAMTOR, GOLM1, FAM234A,
SOCS7, COA5, LPIN1, RNF138, SEPTIN3, MARCHF5, OAT, TFF2, ST3GAL4, TMEM121, FAM234B, PHOSPHO2, HMG20A, FEM1C, GATAD1, ARIH1, USP47, RARA, BRF1, TBX1, BBIP1, ATM, NINL, FBLN1, STX6,
ROBO1, RHOG, SLC35D4, FUZ, NHSL2, PAFAH1B1, B3GNT3, NECTIN3, PML, PRXL2C, TSPAN19, TPM1, SLC9D1, GPBAR1, YY1AP1, CCDC126, PRRT1B, RBM22, ACD, B3GALNT1, NUDT18, CENPS-CORT, TRAF1, GPR21, STKLD1,
GAL3ST4, SAP30L, PPP4R3C, PSMB11, ZMYM2, GON7, C18orf54, TOM1L2, P3H2, CLP1, NOL12, FAM222A, EPHB1, FUBP3, FAM3A, SAGE1, FEZF1, RECQL4, ZNF404, FMR1, CDC6, TMEM87B, ZNF549, FBXO45, CCBE1,
TNFRSF21, BRCC3, BCOR, SRI, MED21, CAB39L, PSD4, FZD5, IPO5, DNAJC25-GNG10, PMPCA, RASSF7, BPI, ABCB8, PROCA1, VPS13B, WBP2NL, SEPTIN9, ZNF681, MYO3A, MICALL2, MAPK8IP1, IRF2BPL, TOR1AIP2, RBFA,
PYURF, OTOS, S100A6, SF1, CTHRC1, ZNF511, RIPK2, NOP56, CAV2, CARD8, CRIM1, DUSP2, ZSWIM4, SNAPC5, PPL, RGS20, RCBTB2, BCL9, BSN, FARP1, DGCR2, RBIS, ST8SIA1, ZC3H13, MYO15A,
SEZ6, EIF4G3, RAB11FIP1, TECPR1, SETBP1, PER1, CTXN1, MARS1, H2AZ2, RPL10, ASCC3, PEX26, PCBD2, PTRH1, NIPAL2, MPST, UBR1, GMPR2, ANKFY1, CEACAM19, CASR, MAP3K6, LITAF, GGT7, RARB,
EIF1AD, NUCB1, STIM1, BICDL1, MAP3K21, UVRAG, EDEM2, CFB, ANKRD53, VPS33B, SBDS, SPRED1, UBL5, CCT6A, ANKRD40, PCNP, NUAK2, COG4, RPLP0, TCEA2, NAE1, ZNF562, HES1, DACH1, METTL13,
CALB2, LSM1, TUBB, MAGI1, ATG16L1, SLFN12, ESRP2, TOX4, TMPRSS9, PIGO, KDM4D, TBCK, HDAC2, ANKRD9, CAMKMT, MSRB2, BCCIP, BMP8B, BCAT1, EIF2AK1, NCOA6, ADGRE3, VRK2, DIS3L2, JOSD2,
SLC35B1, STK4, MSH5, PEX6, ZNF215, TMEM38A, CASTOR1, ZNRD2, NUMA1, FMC1, SSH2, CCDC137, SRSF2, ZNF484, MFNG, TEX30, CPLANE1, SLC49A4, ARHGAP11B, DIP2C, MEN1, TNIK, CIDEC, HAUS3, TKT,
BTRC, HDAC3, COPS6, RAB11B, POU2F3, MATCAP1, DFFB, BRAP, SDK2, ENOSF1, C19orf38, BACH2, SYT4, TPST1, UBP1, CLMB, CIART, BATF2, SNX3, CCDC71L, ATP5MC2, OTUD4, USP3, TENM2, ARID5A,
PEA15, TXNDC15, MTTP, PMF1, PLP2, CFAP91, GDI1, KIF5B, BTBD3, GLMP, CCDC102A, CTF1, DNTTIP2, COL8A2, KCNIP4, ST8SIA4, TBL1XR1, ABHD12, STPG1, PRDM1, IGF2R, SGMS1, SLC26A6, FRMD6, ACIN1,
DGKD, ELAC1, RAI1, HSF2BP, AIM2, C1QL1, CRYM, CSH2, PADI4, LONP2, ZNF717, RYR2, CIB1, UBL7, VARS2, TM7SF3, LYSMD3, NDUFA3, STX1B, PGF, AQP1, BDP1, DHX29, BRD1, PDPK1,
SEMA4D, HIP1R, RP2, OSTC, VDAC3, GOLGA8B, TAF4B, ZNF280D, BAZ2B, GPRIN3, GEN1, NADK, RABGGTB, HCCS, TLDC2, LIMCH1, SFT2D3, QSER1, TRAM2, SLC26A8, FAM13C, LPAR5, RNF139, H2AX, SMG1,
PRKDC, PCDHGB1, DHRSX, ZNF440, ALCAM, PTCD2, NKX6-1, CKS2, ARPC3, LEMD3, GTPBP1, NME3, RPS27A, NUP188, NUFIP2, CENPI, ADORA2B, ARPC4, MELTF, COPS4, TRGV4, PNO1, BOLA3, LANCL1, DNAAF3,
AGPAT2, DCAF15, NME2, ADGRL3, BTNL9, EPCAM, ZNF707, ORC1, SLC29A3, GDPGP1, PKN2, F2, TRBV11-3, ARHGAP25, CHMP2A, NDRG4, CHRM1, MARCHF3, CDKN1A, TRIM9, ARHGAP44, CNIH2, ZNF566, DOC2A, ANKRD36,
TMEM11, RASGEF1B, ALG5, MCC, FGF20, CACNG2, ZNF224, UBE2J1, PRSS22, IL6ST, CEACAM7, HMGCS1, CCER2, NOL11, CCDC42, PDZD8, F2RL3, SPATA7, PORCN, KLHL36, DOCK4, RPL24, SCAF11, LARS1, PHF6,
PPT1, DOLK, KLF6, OGA, ZNF682, MTA2, NAP1L4, IL15RA, UFC1, SPINDOC, NLRP14, ECHDC1, MYH10, MED1, TOB1, HEMK2, MNAT1, SEMA4C, ZAR1L, ZBTB40, CRACR2B, PIP4P1, IFI30, KCNK12, TEN1,
IER2, ZFHX2, ZYG11A, SIMC1, SLC67A1, NDUFAF7, TRIM13, EPRS1, ADORA2A, DPF1, CTSA, USF1, ILK, ASTN2, ZNF599, RAP2C, ANK1, ARL3, UBE2E3, PROKR1, LRRD1, ST3GAL6, ZNF660, TGFA, IFI27L1,
RAB42, TNNT2, ACTN3, RPL17-C18orf32, FAF1, WDR31, CLIP1, NOP2, CLTC, PLS1, CCT8, MARK1, PPIL4, TMEM260, JPT2, PTPN13, TTYH3, DEF6, ADAMTS12, COPS7B, ANKRD36B, F5, TCF19, OCEL1, ANLN,
JPH2, MOCS2, CHTF18, ATP6V0E2, KIRREL1, PPP1R42, PGAM1, SCG5, BLOC1S2, PDK3, LOXL3, HTD2, DNAH14, SEPSECS, ANO6, RPS20, RECK, TEX10, EP400, MIER3, CFAP157, KLF10, RNF215, VEZF1, ATF5,
CDS1, RAD51, INO80B-WBP1, JAGN1, RBM5, SMPD3, VPS54, ARHGEF12, SNED1, ANAPC2, CENPO, NEK6, SKIL, FAM185A, TRDJ1, D2HGDH, USP25, TMUB1, CYP1A1, NOPCHAP1, PCDH20, NPAS3, SERPINI1, SNRPD1, BRSK2,
AFAP1, HELQ, CCT7, SEC14L2, HSD17B10, ATG101, MAD1L1, HEATR4, EGR4, NOL4L, PSMB3, TMEM74B, PPID, DACT2, POU2F2, RB1, DTNB, LRRC45, EMD, ACOX3, GTF3C2, AXDND1, MFN2, CCDC169, ZNF266,
SLC33A2, ADRM1, LTBP3, STAT6, RPP25, CDIPT, MIGA2, CRTAP, CDH3, BEX4, SLC39A4, MCF2L, FMNL3, ALDH9A1, TM4SF1, NUS1, LAS1L, SCN5A, UBTD2, TAPT1, HKDC1, S100A10, MRPL4, RNF128, ERP44,
TMEM272, NANS, COX6A1, MGST1, RC3H2, JCAD, DTX2, IFIT5, RTRAF, UTP20, PDPR, SMG8, ANKRD33B, UTP15, SLC12A4, SH2D7, KDM5A, CXXC5, WRAP73, FKBP9, ARRDC3, LMTK3, TCF25, ATAD1, PTK6,
BAHCC1, NAGA, DNAJA2, DBF4B, PRKRA, ZNF865, LPIN3, METTL17, SLC45A4, CCDC138, GLRA1, IVNS1ABP, CORO2A, ICMT, ATE1, OSGEP, CTSF, DNER, ITPK1, KIF16B, FGF9, FKBPL, ADAM29, TOR4A, VSIR,
APIP, RPL34, TNRC6C, ATRIP, IGKV6-21, H2BC15, TTC23, STYXL1, BDNF, SHPK, ASB7, ARL4A, RNF114, ECPAS, C7orf25, WDR87, CMTM8, FSD1L, NOL7, MGRN1, COX8A, CRIPAK, HPX, BEND3, TWNK,
ZNF292, STIL, RPGRIP1, HSPA1A, SLC30A6, SLC9A6, SNX21, VWA1, PSMC3IP, SLC19A3, UBE2V2, DCAF13, IL12A, TMEM238, ANKS3, GPR19, VPS29, CARNMT1, ACTR2, VPS33A, SYF2, SREK1IP1, PTPRD, LEF1, RIIAD1,
TSPAN14, CLHC1, INHBA, PSPC1, TEC, MSH2, TLE6, TGIF2-RAB5IF, SYT8, PCDHB2, RNF217, ZMIZ2, TPP2, GOLGA1, PRDX2, CCDC160, SACK1D, TUBB2B, BDH1, ZWILCH, SLC24A1, DCAF11, SKIC8, MAD2L1, CCDC122,
LRSAM1, PXDN, RAD1, STX11, C8orf44, PRMT5, GARS1, DPF2, EPN2, ADCY6, NUDT9, TENT5C, TOP1, CHPF2, XRCC1, CD46, PHF7, H1-10, PGBD2, SLC27A5, RNF224, NDUFAB1, PRSS3, IL15, ITGA2,
NUBP2, EFL1, TMEM147, ETHE1, DNAJC27, NBEAL1, C11orf91, SF3B5, FBXO46, TARBP1, LHPP, IDH3A, NEDD8-MDP1, CNR2, ECHS1, NPRL3, ATP13A1, BTD, SESN2, NAA50, CPSF4, PPARGC1B, MGAT2, CDK5RAP2, RPS27,
CYLD, AMZ1, TM9SF4, PDHA1, GUCD1, C11orf65, ZNF134, PLPP4, RPS3, RASSF2, GPR160, APOO, SLAIN1, SLC39A10, XRN1, UCHL5, DECR1, COQ4, DHX32, WWC2, OSBPL3, SNX24, EXOSC1, OMA1, KLHL24,
GABPA, NUDC, LIN7B, TRAIP, TIMELESS, JOSD1, WNT9A, DCAF12, DAGLA, PAAF1, CLSTN3, LIMS2, LRRC58, TMEM134, TMEM184B, FREY1, PDLIM2, SRRT, VPS13D, COXFA4, UQCRC1, FBH1, FBLN2, LDHD, ARHGDIB,
SHROOM3, P4HA2, CCDC14, SPHK1, HJURP, DOCK9, APOOL, DOP1B, CFAP221, FIS1, RAB2A, CLSTN1, KRABD4, NIF3L1, ENPP3, COXFA4L2, CFAP53, RASA4, SLC43A3, SPG21, SAFB2, SMARCC1, MEAF6, GPR108, GPR20,
EMC1, CAMK4, FNDC11, AQP5, PPP6R3, GORAB, KRTCAP3, ATF6, NXT1, COPG2, RND1, ZNF816, UBXN1, CGB1, HIBADH, TUFT1, MANF, DAP3, LRRC8D, MMEL1, BTBD19, QKI, LRRC15, XK, ZBTB14,
GLO1, DHODH, COX7A2L, KIAA1671, ADAT3, FHAD1, ZNF559, FASTK, SDHA, IGFBP3, TTC39C, STK35, CLPS, SHISA4, MTFP1, NBL1, ROGDI, PAK1, ENY2, DCTD, RBM7, SNRNP35, TGFBR2, DGKA, INTS6L,
WDR11, UQCRB, SUGP1, TAF10, HGS, FAM168A, MARVELD1, MTPN, NDUFV3, FADS1, SH2D6, CIB2, MOB1B, SPG7, C1GALT1C1, HELT, MESD, NDUFS4, BRWD1, ASGR1, TAP2, TRAPPC13, FNDC7, CTSE, POLDIP2,
MAN1A2, GIT1, EIF2B2, EGLN3, MAP1LC3B2, CEP135, F12, COG2, NR0B2, SLC25A43, CPLANE2, TIPE2, POLR2I, ENTPD5, TMEM259, TRIM47, ZDHHC3, EFNA4, HSD17B11, SPAG1, EHMT2, GLRA3, CPT1A, NUBPL, ZNF792,
MYO15B, EIF4EBP1, EID1, ZNF519, SOS2, H2BC18, TANGO6, LRRIQ3, MYO1G, MAP4K1, CHCHD2, ADCYAP1R1, EMX1, C2, PCDH7, SP140L, TCTA, MAP4K4, SPEF2, TMEM184A, CD2AP, ZNF333, MGAT5B, P3H4, ZNF813,
MEOX1, TMEM170A, CDC40, COX17, AFF1, ACOT13, RNPS1, TICAM2, OPA3, CNIH4, ZNF563, OBSL1, ARL13B, SUMO1, COQ3, CAPN12, ZNF281, RPS10-NUDT3, TACC1, RAG1, PHYHD1, CCNE2, MRPL24, RPL10A, PDF,
H2AC21, GTF2A2, ACOT7, NDUFAF2, CC2D2A, RCAN1, SMIM5, NABP1, MRAS, NCBP1, CHKA, LMNB2, ADGRL2, PCBP3, NDRG1, LGALSL, ST7L, ANKRD2, MCM5, VLDLR, RPL35, RTN1, FDXR, RPS7, BAIAP2L1,
SYNJ1, YRDC, CYP2U1, IDH3B, CENPV, THUMPD1, ABI2, BCL11B, DNPEP, DUSP3, CEP295, ISCU, CHRAC1, PLEKHA7, ZMAT5, GATC, TOR1AIP1, TMEM87A, NFKBIE, TREX1, UBALD2, RAB27A, RANBP1, MSLN, FBXO24,
SLC35E2A, EEIG2, TRDMT1, DNAJC17, STYX, GPR155, LIPT2, ZNF800, CADM2, ZNF548, DRGX, HACD1, TBC1D8B, PCGF2, TTF2, NMT2, ARHGAP4, RNFT1, SMU1, CSNK1G1, NLRP12, LIFR, ZNF749, MAP2K2, TMEM71,
RUVBL1, NAA30, HYPK, CENPS, WAC, CTR9, WNT2, APOBEC3C, ZNF367, RAB26, GSTZ1, CLINT1, MAST4, L2HGDH, MINPP1, C3orf38, VPS13C, FAM20B, RPL23, SMPD1, LRRN4, GAA, GSG1, ALKBH4, ULBP3,
NCAM2, YAF2, INPP1, RNASEL, CLDN7, TRAPPC2B, LSM4, HOXC5, CNIH3, ATP6V0C, RAB3GAP1, GNG2, ZNHIT3, SH3RF2, TMEM158, TEDC2, MIEF1, DAD1, FBXW8, BRD3, MEST, GPS2, GLYR1, UROD, HPS1,
CDC37, KIAA1958, MDC1, RPS26, SRSF1, HMGN3, SCML1, CSF1R, CRTC3, SNRPG, SLC25A30, ABCD4, LNPEP, FAM174B, RBX1, CCSER2, TRIP4, ARHGAP21, SDHAF1, CNPPD1, MASP2, SAMD8, TCF21, ADNP, SPATC1L,
HMGB1, STXBP5L, ARAF, SLC22A31, CDC42BPG, WWP2, F3, NINJ2, ARMCX6, EVI5, CKAP5, KRABD5, IK, TLCD5, THAP2, ZNF530, BRME1, CCDC22, CTSV, LRRC8B, SAMD5, PPFIA4, SMIM29, ETV1, DHX8,
SPIDR, CHMP1B, TXNRD3, SYT12, MED7, RNF34, CCDC92, IKBIP, CEBPZ, FOXK2, FAM53B, DAND5, BLVRB, RARG, EVA1C, TCEAL4, SETX, RBM12, SHQ1, SOHLH2, SERHL2, TRIM37, FBXO10, CYP51A1, PRSS35,
HEATR5A, CPSF3, DYRK2, P2RX4, ZNF70, PIR, USP37, SUPT7L, DYSF, ETF1, TSPAN6, AMT, DIP2A, CCNL2, SYS1-DBNDD2, DNAH1, HSPA1L, TEAD4, BTBD8, ALDH1L2, ANKZF1, ZNF408, FAM221B, WTIP, SCAF8,
FNDC3B, DDX55, GIN1, SP7, MSL3, NOSIP, ZNF623, ZNF527, PLPPR5, CADM1, EPB41, USB1, SEC11C, KIF15, C11orf21, HAAO, PSMD13, ZNF654, S100A14, KBTBD4, PRKAA1, LINC02694, AK4, CEACAM1, CCDC102B,
STK11, BNIP2, KALRN, JUN, CARMIL1, LRRC34, THOC7, LPCAT2, CD302, PGS1, ZG16B, ZSCAN12, ERLIN2, GPR132, UGT2B4, ARMCX4, DEPDC5, QPCTL, CLDND2, LHFPL2, MRGBP, CMTM7, TUSC3, GMDS, ANKRD12,
ARHGAP42, ALG3, CYP2S1, NEIL1, SEMA3B, H1-4, CCDC71, COMMD3-BMI1, MARCHF2, HOXA5, PHF20, DNLZ, CDIN1, CTTNBP2NL, TG, FLAD1, SLC60A1, CCDC121, CYTIP, AARS2, TAF6L, RABL2B, GPD1L, ATP13A2, ZDHHC4,
CLIP4, REEP3, AK2, CWC27, DYNLRB2, FBXO42, PKD1L1, SACK1F, TEX2, PGCKA1, NTMT1, LUC7L2, TP53BP2, ELF1, KRAS, CSGALNACT1, PLPP1, LCMT2, HSPE1, COBLL1, LPL, RPLP1, TNFRSF19, CRYZL1, CAGE1,
CENPT, MVD, NCAPD3, FECH, PRKCQ, ERLN, LRATD1, PTPRH, ABHD4, SPEG, PPFIA2, MCM4, SH2B3, TUBA4B, NMT1, NGFR, CNR1, TRAPPC6B, PPP2R2D, SH3BGRL2, EIF2AK3, RAF1, GUCY1B1, USP33, HECA,
PELI1, RAB5IF, VWA7, GRPEL1, ZC2HC1C, POGLUT1, TRPV3, UBAC2, TRA2B, VAT1, ZNF143, EZR, N4BP2, CORO7-PAM16, AATF, MTRF1L, MRFAP1, CEP85, CBLB, SAE1, DOCK5, PPP1R13B, WDR76, KIZ, AIMP1,
XPNPEP1, CD55, CLASP1, MRPS18A, LRP10, ZNF593, CNIH1, TXNDC12, DEAF1, ZFX, SATB1, SSBP3, S100PBP, SLC35E3, FAHD1, POLE4, XPNPEP3, CRY1, DPH7, RASA2, SUMF2, ZNF718, MGST2, MEX3A, MAPK1,
CAPN10, CREB3L1, RAPGEF3, BCL11A, H2AC4, PRKACB, CTU2, CALR, TXNRD1, NDUFB7, LRRTM3, PALMD, OTUD3, CARS2, MLF2, BCL6B, PPCDC, IPMK, ZNG1C, GNB2, CD274, TSNARE1, STXBP2, PARP11, ABAT,
KIAA1210, SLC17A9, MRPL38, IMPACT, ZNF845, CEP57L1, CFAP298-TCP10L, HIF1A, PIGM, TMSB15B, SSTR2, IST1, RABIF, XYLB, DHX16, GRPR, AMD1, DAG1, SIX1, C9orf72, KSR2, DPH1, PYROXD1, KMT2D, SPO11,
STXBP3, TESK1, LHFPL6, ADAMTS1, PARP10, ABCF1, U2AF1, GANC, NES, RPS24, TEX22, PERP, TMSB15A, MAFF, NTN4, FAM151B, TMEM105, ZNF230, ZNF396, KMT5C, LOC102724594, CNTNAP3C, MNX1, GIGYF2, ZFYVE21,
MAK16, CANT1, TMEM201, SLC16A13, TNC, FHIP2B, CUL2, SAPCD2, FBXO7, PLEKHH1, SKIC3, ST7, AKT1, FAM20A, UBQLN4, DSE, MED20, CSTF1, ZSCAN25, DENND10, FNDC1, CCDC86, CNP, PGM1, HECW1,
UPF3A, IFRD2, ABCG4, CCT4, MNT, PDE4A, UNC45A, WIF1, PIAS3, GPR3, PBK, RPS6KA5, CD72, MLST8, SMDT1, DAGLB, RABAC1, PMS2, ZNF655, TET2, ETAA1, TMEM230, TSPAN12, NDUFS2, ANKEF1,
RFFL, AP2A1, SMPDL3B, SPRTN, NIT1, DESI2, MRPL45, BCAM, ZNF311, CPM, LRRK2, ABCC12, ZNF26, PJA2, BOD1, CCR10, HS6ST1, SLC25A26, LRRC59, TJP3, FPGS, SHOC2, MED8, CCDC148, SMARCA4,
FEM1A, LZTR1, RPS6KA1, BMP3, PRPF38A, C16orf46, ACVR1, ECD, ZFYVE1, STX16-NPEPL1, SPATA18, MAK, MEF2D, INTS6, SLC22A5, OAF, SLC25A36, RACK1, BTG1, FRS2, NFAT5, TBC1D10B, TTC4, ZPR1, SLIRP-OT1,
NDRG2, C2CD5, CAMK1D, RAPGEFL1, C1orf174, LYPD5, CCDC136, ZNF600, SLC25A33, MED27, PRPF8, STPG4, ERCC6L2, PYY, C1QC, HCAR1, YIPF5, NOP10, ARTN, SP100, MEF2A, UQCC6, KCTD17, CDKL5, RCC1,
ZNF664, FYCO1, STK25, NDUFAF1, BAG1, RTBDN, AMPH, RIC8A, ANGPTL6, SMIM23, ATP13A4, TRIM46, CDK12, GPAM, GLIS1, STON2, COX20, NT5M, LIAT1, TMEM130, C1GALT1, ZMAT1, CERS6, PITPNM2, HEBP2,
PIGP, STN1, XRCC4, ARHGAP32, ACSL5, DUS1L, ARHGAP20, AKAP8, YTHDC1, LHX9, RGS3, BRWD3, SLC25A5, ARHGAP45, CALU, ZNF771, NUDT5, RAB39A, DAPK2, ETV4, FBXO6, ZDHHC23, TRUB1, DR1, EIF3D,
GPAA1, FAN1, RBM18, PXDC1, HCFC1, PRKCZ, EAPP, SLC23A2, UQCC1, USP31, FBXW9, LRRTM4, IFT20, STOX1, CFAP69, PSMB10, HAUS6, UQCRC2, RTN4R, ITGAV, SPATA2, ZNF713, CCT2, CDH5, PLB1,
PIGS, SMIM7, NKX1-2, TMEM253, CNOT9, MYG1, UBE2B, TSG101, RNF20, GLS2, TAGLN, ECT2, DHRS9, RNF150, TCF7, YARS2, ADAM22, MRPS18C, AGTPBP1, STK38L, RAB31, FOXO3, GNG7, KRT10-AS1, SEMA5B,
PHKG1, TDRP, PNKD, ZNF296, SLC29A1, ARPC1B, GIPR, GEMIN8, SLC44A1, ITGAE, TSPAN31, ACSL6, SLC25A42, GEMIN6, PTGES2, SMAP2, TMEM223, KCTD7, RORB, MCOLN2, CNPY2, EHD3, EPB41L4A, IFT57, IMMP1L,
MFSD11, GPC1, TET3, NDUFB11, NF1, SLC4A11, NFKBID, ELN, SNAPC3, ANXA9, SIDT2, LYN, LIAS, ZNF461, AK1, FBXO32, BUD23, YLPM1, EYA1, PRDM5, ANKRD18A, RSPH3, GLI2, PARN, CYB5B,
COQ5, MAP3K1, KBTBD2, MUC4, SMAD4, SYCE3, PTGES3, SLC15A3, SAA1, ROCK1, PRSS2, UBA52, ELANE, CREBL2, NCLN, KDM5B, KCNB2, YBX1, MTIF2, HPN, ITGB1BP1, OSBPL9, FBF1, AP1G2, GLRX3,
C2orf68, LSAMP, MYOF, CCDC171, AGO4, SNX4, ORAI3, METTL4, CYFIP2, MED22, BACH1, PPA1, TTC13, CAP1, CCNP, GALNT1, ZNF675, GK5, SCARA5, SYT14, MYO5A, TIRAP, COL9A2, SLC9A8, PTGER1,
PCYOX1, GTF2IRD1, EPS8L2, LRRC37B, RNF141, PABIR1, TUBGCP5, CXXC4, TDG, ASB2, ICAM3, YEATS4, MYO1B, PPIL6, EXOC2, RPL15, EGFL8, CS, KIN, PTPRA, CXorf38, MBD3L1, NAAA, RHOC, RTL9,
FAM107A, UGDH, SORL1, LRRC8C, LRR1, PHGDH, PPP5C, UPF3B, SET, SASS6, CR2, NSA2, ELAVL1, PVALB, NCOA2, RPS29, MS4A15, BSX, GET4, LRP12, FAM111A, NOTUM, TBC1D2B, GABBR1, MAP9,
CLU, IL17D, ARFGAP1, RIMOC1, NMI, MSL2, EIF4A2, TMED3, SNAPC2, PDE11A, POLD1, PLCD1, EDF1, ARHGAP27, TIMP2, C20orf141, ZNF692, RANBP10, PSMC1, NTRK2, ATAD2, NSMCE2, BBC3, EOLA1, AHNAK,
ZNF587, RNF14, SLC60A2, CBX8, ZNF500, IRX3, STEAP4, TNNI3K, KRTAP20-4, TMEM250, AP2M1, BAZ1A, AIPL1, CALM2, VPS52, ZNF354A, STXBP4, PPM1E, MUC1, NT5DC2, TMEM108, DNAJC28, OXR1, ETV5, CWC25,
KBTBD8, RETSAT, PDGFRB, GPATCH4, ZCCHC7, CES2, CELSR2, AMDHD1, HMMR, RBM34, SLC4A3, ARL5A, CCNC, TMEM126B, AFG3L2, FBXL2, GNB1, MTMR8, RPP40, ARHGAP11A, USP36, HNF4G, MKRN3, MTFR2, PHLDA3,
SLC35F2, ZER1, KCNMB4, ZNF2, LAMP2, TSC22D1, TAGLN3, APCDD1L, CPQ, SRSF3, ANKRD31, AACS, GMEB1, NEK3, RPL36A-HNRNPH2, IGFBP6, TMEM115, COPS8, CEP290, TSLIG2, TPD52L1, ZNF398, RPL14, TRAPPC6A, SULT6B1,
SMPD4, XPO7, GEMIN4, CLN3, TIPARP, SNX9, RAB35, TOMM34, ARRDC1, FBXO5, RALGAPA2, ISOC2, SCP2, LLGL2, RFLNA, MAP4K5, FBN2, CACFD1, SLC6A13, NACC1, TERF2, PTTG1IP, HSP90AA1, ERI1, PIP5KL1,
ALDOA, SEC22B, KHNYN, CPNE5, AFG2B, BAD, C5orf22, CCL28, TRIL, STX10, SDE2, CCZ1B, RAP2A, DHX35, ST3GAL1, HES6, NUDT6, DHX33, SMC4, DMTF1, DRC3, DSP, PAK4, AIF1L, SAXO1,
SHB, RCN3, LRP5, SLC41A2, PLBD1, MMP14, TBC1D16, PHKA1, BRCA2
